GO term: integrator complex assembly
Species: Rattus norvegicus
Database: Gene Ontology annotations
Description: The aggregation, arrangement and bonding together of a set of components to form the integrator complex.
Identifier: GO:0160234
Parent terms: is a protein-containing complex assembly
Aspect: biological process
Evidence codes: ISO sequence orthology

Genes annotated directly (1):
- Brat1 (BRCA1-associated ATM activator 1): involved in, ISO
